D-dopachrome decarboxylase activity
Xenopus laevis, Gene Ontology annotations

Catalysis of the reaction: D-dopachrome + H+ = 5,6-dihydroxyindole + CO2.

Identifier: GO:0033981
Synonyms: dopachrome decarboxylase activity
Parent terms: is a carboxy-lyase activity
Aspect: molecular function
Evidence codes: IEA electronic annotation

Genes annotated directly (2):
- ddt.L (D-dopachrome tautomerase L homeolog): enables, IEA
- ddt.S (D-dopachrome tautomerase S homeolog): enables, IEA
